Disease: drug allergy
Species: Drosophila melanogaster
Database: Alliance of Genome Resources disease annotations
Description: An allergic disease that is triggered by a drug.
Identifier: DOID:0060500
Synonyms: Drug Allergies; Drug Hypersensitivities; Drug Hypersensitivity
Parent terms: is a allergic disease; is a Drug-Related Side Effects and Adverse Reactions
Child terms with annotated genes: aspirin-induced respiratory disease (4); Drug Eruptions (1)
Evidence codes: IEA electronic annotation

Associated genes (9):
- GstT2 (Glutathione S transferase T2): implicated via orthology, IEA based on GSTT1 (Hsa)
- Cyp18a1 (Cytochrome P450 18a1): implicated via orthology, IEA based on CYP2C19 (Hsa)
- Cyp304a1 (Cytochrome P450 304a1): implicated via orthology, IEA based on CYP2C19 (Hsa)
- GstT3 (Glutathione S transferase T3): implicated via orthology, IEA based on GSTT1 (Hsa)
- GstT1 (Glutathione S transferase T1): implicated via orthology, IEA based on GSTT1 (Hsa)
- GstT4 (Glutathione S transferase T4): implicated via orthology, IEA based on GSTT1 (Hsa)
- Cyp305a1 (Cytochrome P450 305a1): implicated via orthology, IEA based on CYP2C19 (Hsa)
- Cyp303a1 (Cytochrome P450 303a1): implicated via orthology, IEA based on CYP2C19 (Hsa)
- Pvr (PDGF- and VEGF-receptor related): implicated via orthology, IEA based on KDR (Hsa)

Further genes annotated to more specific terms (5):
CG32354 CG7497 Hr96 Hsc70-1 Nos
